Organism: Homo sapiens
Source: DSigDB
Evidence: PubChem bioassay activity

Targets (3):
- CYP1A2 (cytochrome P450 family 1 subfamily A member 2)
- HSP90AA1 (heat shock protein 90 alpha family class A member 1): AC50_uM 7.666 uM
- MAPT (microtubule associated protein tau)

Compound: n-oleoylethanolamine
